Organism: Macaca mulatta
Source: Gene Ontology annotations
Aspect: molecular function
Evidence codes: IEA electronic annotation

Genes annotated directly (1):
- B4GALNT1 (beta-1,4-N-acetyl-galactosaminyltransferase 1): enables, IEA

GO term: (N-acetylneuraminyl)-galactosylglucosylceramide N-acetylgalactosaminyltransferase activity
Catalysis of the reaction: UDP-N-acetyl-D-galactosamine + (N-acetylneuraminyl)-D-galactosyl-D-glucosylceramide = UDP + N-acetyl-D-galactosaminyl-(N-acetylneuraminyl)-D-galactosyl-D-glucosylceramide.
Identifier: GO:0003947
Parent terms: is a acetylgalactosaminyltransferase activity
